PMC9789591-12936 2022 4411 MOESM11 ESM.xlsx-DOWN Annotation-MyList
Homo sapiens, Enrichr library Rummagene signatures

Study: PMC9789591
Set type: gene sets mined from supplementary tables of open-access papers
Resource: https://rummagene.com/

Labelled down (523):
ABHD14A, ACER1, ADRM1, AKR1A1, AKR7A2, AKR7A3, AKR7L, ALYREF, AMBP, AP1M2, APOA2, APOE, APRT, ARF5, ARPC1B, ARPC4, ARSI, ASGR1, ASGR2, ATAD3A, ATAD3B, ATAD3C, ATOX1, ATP5F1D, ATP5MC1,
ATP5MC2, ATP5MF, ATP5MG, ATP5MGL, ATP5MJ, ATP5PD, ATP6V1F, AURKB, B9D2, BANF1, BAX, BBC3, BCL7C, BIK, BMP7, BUD31, C1QTNF2, C8G, CAPN6, CAPNS1, CARHSP1, CCDC124, CCDC3, CCDC32, CCDC71,
CCL2, CCL21, CCNB1, CD70, CD74, CDC20, CDC34, CDCA3, CDKN2A, CENPM, CFAP410, CHCHD2, CHCHD2P9, CHCHD5, CHKB, CIB2, CKS1B, CKS2, CLDN2, CLDN3, CLDN7, CNIH2, COA4, COMTD1, COPRS,
COX4I1, COX6A1, COX6B1, COX7A2, COX7A2P2, COXFA4L2, CRYAB, CRYL1, CSNK2B, CUTA, CYB5A, CYP26A1, CYTH2, DAD1, DAXX, DBI, DCTPP1, DCXR, DDAH2, DDT, DDTL, DDX41, DDX49, DEGS2, DES,
DGCR6, DGCR6L, DNAAF19, DNTTIP1, DPM2, DTX3, DUSP23, DYNC2I2, DYNLRB2, DYNLT2B, ECH1, EEF1D, EEF1G, EFCAB11, EFNA4, EIF3F, EIF3K, EIF4EBP1, EIF5A, EIF5AL1, EIF6, EMD, ENKD1, EPO, ERF,
ESPN, ETFB, EVA1B, EXOSC4, FAM151A, FAU, FBL, FBLN1, FBXL15, FBXW9, FCMR, FGF19, FKBP10, FKBP11, FKBP2, FLYWCH2, FOXA3, FUS, GALK1, GAMT, GATD3, GCHFR, GEMIN8, GET3, GFER,
GFUS, GINS2, GIT1, GJB4, GLB1L2, GNAT2, GNB2, GNG5, GNG5B, GPX1, GRAMD2A, H1-1, H1-4, H2AJ, H2AX, H4C1, H4C11, H4C12, H4C13, H4C14, H4C15, H4C16, H4C2, H4C3, H4C4,
H4C5, H4C6, H4C8, H4C9, HDHD5, HILPDA, HINT1, HLA-DMA, HLA-DMB, HLA-DQA1, HLA-DQA2, HLA-DQB1, HLA-DQB2, HLA-DRA, HLA-DRB1, HLA-DRB3, HLA-DRB4, HLA-DRB5, HOGA1, HOXB9, HPX, HSPBP1, HYI, ID3, IFI27,
IFI27L1, IFI27L2, IFITM2, IFITM3, IL2RG, IMMP1L, IRF7, ISOC2, ITPA, KCNG2, KDF1, KHK, KIF22, KLK10, KRT19, KRT23, KRT28, KRT5, KRTAP3-3, KRTCAP2, LAGE3, LAMTOR4, LCN2, LEAP2, LGALS1,
LGALS4, LGALS7, LGALS7B, LGALS9, LGALS9B, LGALS9C, LIMD2, LRG1, LRRC73, LSM2, LSM4, LSM7, LTB, MAD2L2, MANF, MASP2, MCAT, MDK, MEA1, MED28, MGMT, MGP, MICOS13, MIF, MLST8,
MMP11, MMP7, MPC2, MPDU1, MRI1, MRPL12, MRPL17, MRPL2, MRPL23, MRPL24, MRPL27, MRPL28, MRPL37, MRPL4, MRPL52, MRPL53, MRPL55, MRPL57, MRPS12, MRPS14, MS4A8, MT1X, MT2A, MVB12A, MYBL2,
MZF1, NAGK, NDUFA11, NDUFA13, NDUFB11, NDUFB9, NDUFC1, NDUFS5, NDUFS6, NDUFS7, NDUFV3, NELFE, NME1, NME1-NME2, NME2, NME2P1, NME3, NNMT, NOP53, NPB, NPM3, NR0B2, NSMF, NT5C, NUDT16L1,
NUTF2, OSCP1, OXT, PAFAH1B3, PDLIM3, PEX11G, PEX16, PFDN5, PGLS, PHB2, PHF19, PHGDH, PHPT1, PHYHIPL, PLPP2, PMVK, PNOC, POLD2, POLR2F, POLR2I, POLR2L, PPIE, PRDX4, PRDX5, PRDX6,
PRG2, PRMT1, PRRG2, PSENEN, PSMB1, PSMB3, PSMB6, PSMG3, PSRC1, PTDSS2, PTMA, PTRH1, PTTG1, PTTG2, PTTG3P, QPCTL, RAB34, RAB43, RACK1, RASL11A, RBX1, RDM1, REX1BD, RFLNA, RGS14,
RHOD, RIPPLY1, RNASEH2A, RNASEH2C, RND2, RNF181, RNF5, RNH1, ROGDI, ROMO1, RPA3, RPL10A, RPL11, RPL12, RPL13, RPL13A, RPL14, RPL15, RPL17, RPL18, RPL18A, RPL19, RPL22L1, RPL23, RPL23A,
RPL24, RPL27, RPL27A, RPL28, RPL29, RPL3, RPL30, RPL32, RPL34, RPL35A, RPL36, RPL37, RPL37A, RPL37AP8, RPL39, RPL39L, RPL8, RPLP0, RPLP0P6, RPLP1, RPLP2, RPP25, RPS10, RPS11, RPS12,
RPS13, RPS14, RPS15, RPS15A, RPS16, RPS17, RPS18, RPS19, RPS2, RPS20, RPS21, RPS23, RPS25, RPS26, RPS26P11, RPS27, RPS27A, RPS28, RPS29, RPS4X, RPS5, RPS7, RPS8, RPS9, RPSA,
RPSA2, RTKN, S100A1, SACK1F, SAMD14, SAPCD2, SCAND1, SCG5, SCTR, SDSL, SEC61B, SERPINA3, SERTAD3, SF3B5, SFRP5, SH3GLB2, SIGIRR, SIVA1, SLC22A1, SLC25A47, SLC52A1, SLC52A2, SLIRP, SLPI, SLX1A,
SLX1B, SNRPB, SNRPD2, SNRPE, SOCS1, SPC24, SPHK1, SSR4, ST3GAL4, STAR, STMN1, STRA6, STYXL1, SYTL1, TAX1BP3, TEDC2, TEKT2, TESC, THOC6, TIMM13, TIMP1, TIPE1, TM4SF5, TMEM138, TMEM176A,
TMEM205, TMEM208, TMEM238, TMEM258, TMEM35A, TMEM82, TMIE, TMOD1, TMPO, TMSB10, TMSB15A, TNFRSF12A, TOMM40, TOMM7, TPI1, TRAF4, TREH, TRIM15, TRIP6, TRMT112, TROAP, TSPO, TWF2, U2AF1, UBA52,
UBD, UBE2C, UBE2L6, UBL5, UBTD1, UBXN11, ULK4, UQCC4, UQCR11, UQCRQ, UXT, VPS25, VPS28, WDR18, WDR45, WDR83OS, WDR86, WFDC3, WNT2B, YDJC, YIF1B, ZNHIT1, ZNRD2
